# abnormal fear-related response

Organism: Mus musculus (genes given as human orthologs)
Source: Harmonizome dataset MPO Gene-Phenotype Associations
Set type: phenotype
Association: gene-phenotype associations from phenotyping studies of knockout mice
Measurement: association by various assays depending on phenotype

altered emotional response related to anticipation of specific pain or danger (Mammalian Phenotype Ontology, MP_0003106)

Genes (40):
ABCA2, ADRA1B, AGTR2, APP, ARC, ARSG, ARX, CDK5R1, CHRNB2, ESR1, FMR1, FXR2, FYN, GABBR1, GABBR2, GABRA1, GIT1, GM2A, GRIK2, GRIN1, GTF2IRD1, IFNG, IL6, KALRN, LYPD1,
MAOA, MAP2, MECP2, NAGLU, NR4A2, OTC, PTCH1, RYR3, SLITRK1, SP4, TACR3, TLR3, TNC, TRPC5, UBR1

Link: http://www.informatics.jax.org/searches/Phat.cgi?id=MP:0003106
